Organism: Homo sapiens
Source: Enrichr library huMAP
Set type: proteins that physically interact with the named protein or belong to its complex
Resource: http://proteincomplexes.org/

Genes (34):
RPS15A, RPL14, DDX47, RPS3, SND1, RPL10, RPS8, RPL36AL, RPS25, HNRNPU, HSP90AB1, G3BP1, RPS20, TUFM, RPL11, RPS3A, RPS27A, RPF2, EBNA1BP2, ATP5PO, RPS5, FAU, G3BP2, RPL3, RPL30,
RPL21, RPL27A, PES1, ATP5F1C, RPL3L, RPS27, RPS9, RPL39, RPL37

Set: RPL13
